Golgin related
Homo sapiens, HGNC gene groups

Identifier: HGNC group 1856
Parent terms: subgroup of Golgins

Members (41):
- GOLGA6C (golgin A6 family member C)
- GOLGA8N (golgin A8 family member N)
- GOLGA6L16P (golgin A6 family like 16, pseudogene)
- GOLGA6L3P (golgin A6 family like 3, pseudogene)
- GOLGA8K (golgin A8 family member K)
- GOLGA6L13P (golgin A6 family like 13, pseudogene)
- GOLGA8A (golgin A8 family member A)
- GOLGA8G (golgin A8 family member G)
- GOLGA8T (golgin A8 family member T)
- GOLGA6B (golgin A6 family member B)
- GOLGA8S (golgin A8 family member S)
- GOLGA6L19 (golgin A6 family like 19)
- GOLGA6L11P (golgin A6 family like 11, pseudogene)
- GOLGA6L2 (golgin A6 family like 2)
- GOLGA8F (golgin A8 family member F)
- GOLGA8Q (golgin A8 family member Q)
- GOLGA6L22 (golgin A6 family like 22)
- GOLGA6L12P (golgin A6 family like 12, pseudogene)
- GOLGA8H (golgin A8 family member H)
- GOLGA8M (golgin A8 family member M)
- GOLGA8EP (golgin A8 family member E, pseudogene)
- GOLGA8B (golgin A8 family member B)
- GOLGA6L6 (golgin A6 family like 6 (gene/pseudogene))
- GOLGA6L5P (golgin A6 family like 5, pseudogene)
- GOLGA6L14P (golgin A6 family like 14, pseudogene)
- GOLGA6L7 (golgin A6 family like 7)
- GOLGA8CP (golgin A8 family member C, pseudogene)
- GOLGA6L1 (golgin A6 family like 1)
- GOLGA8DP (golgin A8 family member D, pseudogene)
- GOLGA8R (golgin A8 family member R)
- GOLGA6D (golgin A6 family member D)
- GOLGA6L10 (golgin A6 family like 10)
- GOLGA8J (golgin A8 family member J)
- GOLGA8O (golgin A8 family member O)
- GOLGA8IP (golgin A8 family member I, pseudogene)
- GOLGA6L4 (golgin A6 family like 4)
- GOLGA8VP (golgin A8 family member V, pseudogene)
- GOLGA6L9 (golgin A6 family like 9)
- GOLGA6A (golgin A6 family member A)
- GOLGA8UP (golgin A8 family member U, pseudogene)
- GOLGA6L17P (golgin A6 family like 17, pseudogene)
